# ZNF91 (zinc finger protein 91)

Organism: Homo sapiens
Source: ChEA3 tissue library, endocrine glands
Content: genes co-expressed with the factor in samples of this tissue

Co-expressed genes (300):
NOPCHAP1, LCLAT1, AP000769.1, FRK, AKR1B15, ALMS1, STK33, RPAP2, ZC3H11D, BAZ2B, CPLANE1, ERVW-1, ZNF471, KIAA1328, FSIP2, KIAA0825, MKRN5P, RP11-124L9.2, REL, B4GALNT2, INTU, BIRC6, MYO9A, HTR1DP1, FBXO15,
VPS13D, KMT2C, FAM228B, RALGAPA1, PCM1, TNRC6B, SPTLC3, SLC2A3P2, UTRN, CFLAR, SMAD2, CCT4P2, CCDC122, RP11-317B17.4, NSD1, SETX, ARID1B, NMNAT1P1, ADAM32, NDUFB4P6, DDHD1, CFAP69, ZNF676, ATP9B, TULP4,
MIPOL1, DMXL1, KDM4C, LRBA, RP11-342L8.2, CYP51A1P3, AC124312.1, RP13-36G14.3, RP11-231N9.1, TIGD1, NF1, ZNF736, KPNA5, BPTF, SMG1P1, AC104058.1, VPS13C, BLTP1, BRWD1, MACF1, CHD6, USP34, MDN1, AC008072.1, ZNF354B,
RP11-1264N5.1, RP1-3E10.2, PATJ, BDP1, ZBTB20, SYNE2, NDUFA3P2, EFHC1, CTD-2553L13.7, RANBP2, HERC1, RPL12P20, OMG, SMG1P3, UBN2, RPL17P17, MTRFR, AC005042.2, ACOT11, RASEF, RP11-848G14.5, AC026348.1, ZSCAN30, AFF1, RUFY3,
NCOR1, DNAH7, ODF2L, KYNU, SPG11, UBE2CP1, RP11-114N19.5, MYCBP2, NANOGP4, ZNF37A, CAPN7, BMP2KL, RP11-162G10.1, RP11-477L16.2, SMG1P5, SLC5A3, FAM241A, APOL4, ASB3, GOLGB1, ASTN2, N4BP2, DENND4C, RALGAPA2, ANKRD36,
ZNF772, ANKRD36B, MTR, DNM1P47, SHPRH, LRIG3, ERCC6, HLA-DPB2, ZNF808, MON2, RP11-629O1.3, RP11-255H23.2, MDM4, CCDC125, SACK1B, RP11-106E7.1, HECTD4, RP11-320P11.1, AF131215.1, CAPS2, MAGI3, POTEC, KMT2A, USP17L2, ZNF460,
ZNF621, FGF13, AKAP13, N4BP2L2, HECTD1, ITSN2, OCLN, EFCAB6, ATXN3, DDX3P1, CYP3A5, FER, CUBN, ATP1B1P1, GXYLT2, AVL9, RP11-95J11.1, ZNF462, RP11-289A15.1, ATXN1, CCDC144A, MYORG, GOLGA4, RPL17P3, TRRAP,
SZT2, EVI5, HYDIN, RP11-98J23.1, POLR3DP1, CEP128, CRYBG3, ZNF480, FCF1P5, RP11-73M18.11, OTUD4P1, YBX1P3, AC006994.1, DDX10P1, FCRL5, DNAH6, TUT4, GCNT1P1, KIAA1671, ADGB, GAPDHP39, HYDIN2, PCDHGB9P, NIPBL, RAB11FIP1P1,
RABGAP1L, DOCK5, KLRD1, RREB1, AC007000.10, ADAMTSL3, ZNF483, NECTIN4-AS1, DUXB, ANKRD20A19P, CTD-2339M3.1, RP11-117N2.2, ALDH7A1P1, INO80D, RP11-749H20.3, FAM204CP, AC003989.3, FGD6, BLOC1S6, DCDC2B, ALPK1, NKTR, CCDC7, ZNF727, UGGT2,
RP11-220I1.4, AC003989.4, PHB1P6, RP11-277I20.2, RP3-388M5.8, SLFN12L, ABCA13, AC093826.1, SORL1, RP5-1041C10.3, TTC39B, HINT2P1, ZNF721, RP11-164H5.1, LCOR, HOOK3, ARFGEF1, DOP1A, STOX2, PRSS48, ULK4, ZNF859P, NR3C2, OR52B6, PBRM1,
SFT2D2, ZNF407, NBEAL1, RP11-427P5.2, RP4-620E11.4, NPIPB4, RPS26P21, TMEM45A, SETD2, METTL21AP1, DOCK1, RP11-655B23.1, TBCK, RP11-536C10.3, ACSM2A, CTC-470E21.1, SNX18P1Y, PHB1P2, RP11-476C8.2, HDAC1P2, ZNF782, DOCK11, RP11-712B9.6, OR52B5P, NBAS,
RPL21P23, RP11-731D1.1, BNIP3P42, CLN5, CHD9, NFIB, NR2C2, LRIG2, RP11-73E6.2, CCNL2P1, CEP192, LRRTM2, DNAI4, RAPH1, TRPS1, AGO3, RP11-6J24.3, RAPGEF2, AC074367.1, HLA-DQA1, TOGARAM1, CHCHD4P5, MTND1P21, AC007679.4, FTO
